# zf-TRAF domain binding

Organism: Macaca mulatta
Source: Gene Ontology annotations
Aspect: molecular function
Evidence codes: IEA electronic annotation

Binding to a TRAF-type zinc finger domain of a protein.

Genes annotated directly (1):
- TRAF3IP3 (TRAF3 interacting protein 3): enables, IEA

Identifier: GO:0044198
Synonyms: TRAF-type zinc finger domain binding; zinc finger TRAF-type domain binding; zinc-finger-TRAF domain binding
Parent terms: is a protein domain specific binding
